Organism: Homo sapiens
Source: Enrichr library BioPlex 2017
Set type: proteins that physically interact with the named protein or belong to its complex
Resource: http://bioplex.hms.harvard.edu/

Genes (54):
- SNX14 (sorting nexin 14)
- TMEM63B (transmembrane protein 63B)
- TMEM63A (transmembrane protein 63A)
- TMEM179B (transmembrane protein 179B)
- SLC6A8 (solute carrier family 6 member 8)
- ATP11C (ATPase phospholipid transporting 11C (ATP11C blood group))
- HSPA8 (heat shock protein family A (Hsp70) member 8)
- XKR8 (XK related 8)
- TTYH3 (tweety family member 3)
- YIPF4 (Yip1 domain family member 4)
- GP1BB (glycoprotein Ib platelet subunit beta)
- PCDH10 (protocadherin 10)
- SLC12A9 (solute carrier family 12 member 9)
- SLC7A2 (solute carrier family 7 member 2)
- LRRC8E (leucine rich repeat containing 8 VRAC subunit E)
- ARL5B (ARF like GTPase 5B)
- ANO5 (anoctamin 5)
- STK39 (serine/threonine kinase 39)
- FAM8A1 (family with sequence similarity 8 member A1)
- PDXDC1 (pyridoxal dependent decarboxylase domain containing 1)
- GLMN (glomulin)
- SLC29A1 (solute carrier family 29 member 1 (Augustine blood group))
- SLC15A4 (solute carrier family 15 member 4)
- PIGN (phosphatidylinositol glycan anchor biosynthesis class N)
- EDA (ectodysplasin A)
- SLC12A7 (solute carrier family 12 member 7)
- PKD2 (polycystin 2, transient receptor potential cation channel)
- SLC9A1 (solute carrier family 9 member A1)
- OSBPL8 (oxysterol binding protein like 8)
- SLC4A2 (solute carrier family 4 member 2)
- SLC30A1 (solute carrier family 30 member 1)
- SLC12A6 (solute carrier family 12 member 6)
- TUBGCP2 (tubulin gamma complex component 2)
- SLC25A46 (solute carrier family 25 member 46)
- GK (glycerol kinase)
- ATG9A (autophagy related 9A)
- FZD2 (frizzled class receptor 2)
- MTX3 (metaxin 3)
- UGCG (UDP-glucose ceramide glucosyltransferase)
- HMGCR (3-hydroxy-3-methylglutaryl-CoA reductase)
- SLC47A1 (solute carrier family 47 member 1)
- DNAAF5 (dynein axonemal assembly factor 5)
- XPR1 (xenotropic and polytropic retrovirus receptor 1)
- GJC1 (gap junction protein gamma 1)
- SLC12A2 (solute carrier family 12 member 2)
- DPH6 (diphthamine biosynthesis 6)
- NR2F2 (nuclear receptor subfamily 2 group F member 2)
- ATP6V0A1 (ATPase H+ transporting V0 subunit a1)
- STEAP3 (STEAP3 metalloreductase)
- GPAA1 (glycosylphosphatidylinositol anchor attachment 1)
- MFAP3 (microfibril associated protein 3)
- DNAJC18 (DnaJ heat shock protein family (Hsp40) member C18)
- ATP2B2 (ATPase plasma membrane Ca2+ transporting 2)
- MFSD8 (major facilitator superfamily domain containing 8)

Gene set: PTGIR
